Organism: Arabidopsis thaliana
Source: Gene Ontology annotations
Aspect: biological process
Evidence codes: IBA biological aspect of ancestor; IEA electronic annotation

Genes annotated directly (3):
- AT5G52950 (LIM domain protein): involved in, IBA
- CDT1B (CDT1-like protein B): involved in, IEA; IBA
- CDT1A (CDT1-like protein A): involved in, IEA; IBA

GO term: regulation of DNA-templated DNA replication initiation
Any process that modulates the frequency, rate or extent of initiation of DNA-dependent DNA replication; the process in which DNA becomes competent to replicate. In eukaryotes, replication competence is established in early G1 and lost during the ensuing S phase.
Identifier: GO:0030174
Synonyms: DNA replication licencing; DNA replication licensing; regulation of DNA-dependent DNA replication initiation
Parent terms: is a regulation of DNA-templated DNA replication
Regulates: regulates DNA replication initiation
